BRF1 (BRF1 general transcription factor IIIB subunit)
Homo sapiens, RegNetwork

Targets (44):
- SDF2L1 (stromal cell derived factor 2 like 1)
- CCDC116 (coiled-coil domain containing 116)
- RB1 (RB transcriptional corepressor 1)
- TP53 (tumor protein p53)
- SNAP29 (synaptosome associated protein 29)
- TOP3B (DNA topoisomerase III beta)
- GTF3C4 (general transcription factor IIIC subunit 4)
- TBP (TATA-box binding protein)
- RSPH14 (radial spoke head 14 homolog)
- MED15 (mediator complex subunit 15)
- PRAME (PRAME nuclear receptor transcriptional regulator)
- BCR (BCR activator of RhoGEF and GTPase)
- PPIL2 (peptidylprolyl isomerase like 2)
- SEC22B (SEC22 homolog B, vesicle trafficking protein)
- YPEL1 (yippee like 1)
- YDJC (YdjC chitooligosaccharide deacetylase homolog)
- ANKRD30BL (ankyrin repeat domain 30B like)
- PI4KA (phosphatidylinositol 4-kinase alpha)
- ROCK1P1 (Rho associated coiled-coil containing protein kinase 1 pseudogene 1)
- MAPK1 (mitogen-activated protein kinase 1)
- NBPF1 (NBPF member 1)
- CSNK2A1 (casein kinase 2 alpha 1)
- RBL1 (RB transcriptional corepressor like 1)
- LAMC3 (laminin subunit gamma 3)
- TRIM48 (tripartite motif containing 48)
- FBXW4P1 (F-box and WD repeat domain containing 4 pseudogene 1)
- GTF3C5 (general transcription factor IIIC subunit 5)
- PRAME-AS (PRAME antisense RNA)
- AIF1L (allograft inflammatory factor 1 like)
- FANK1 (fibronectin type III and ankyrin repeat domains 1)
- FIBCD1 (fibrinogen C domain containing 1)
- PDE4DIP (phosphodiesterase 4D interacting protein)
- RAB36 (RAB36, member RAS oncogene family)
- ZNF595 (zinc finger protein 595)
- IGLL5 (immunoglobulin lambda like polypeptide 5)
- ABL1 (ABL proto-oncogene 1, non-receptor tyrosine kinase)
- NUP214 (nucleoporin 214)
- GTF3C3 (general transcription factor IIIC subunit 3)
- RBL2 (RB transcriptional corepressor like 2)
- POLR3F (RNA polymerase III subunit F)
- ZNF280A (zinc finger protein 280A)
- ZNF718 (zinc finger protein 718)
- ZNF280B (zinc finger protein 280B)
- SERPIND1 (serpin family D member 1)
